Cell type: Regulatory T(Treg) cell, Airway
Species: Homo sapiens
Database: CellMarker 2.0
Cell Ontology: CL:0000815
Papers: Longitudinal profiling of respiratory and systemic immune responses reveals myeloid cell-driven lung inflammation in severe COVID-19. Immunity 2021 (PMID 33765436)
Tissue: Airway
Condition: normal

Marker genes (3):
- FAS (Fas cell surface death receptor): reported as CD95; experiment (PMID 33765436)
- FOXP3 (forkhead box P3): experiment (PMID 33765436)
- IL2RA (interleukin 2 receptor subunit alpha): reported as CD25; experiment (PMID 33765436)
